# ZNF549 (zinc finger protein 549)

Organism: Homo sapiens
Source: ChEA3 tissue library, osteoblast
Content: genes co-expressed with the factor in samples of this tissue

Co-expressed genes (300):
ZNF566, ZNF225, ZNF234, ZNF570, ZNF529, ZNF708, SHPRH, UBR2, ZNF780A, TRIM13, ZNF776, GATAD1, HMBOX1, ATAD2B, BMPR1A, ZNF568, SRD5A1, VPS8, SMG1, POFUT3, ZNF555, SKIC3, VPS13B, ZNF606, ZNF638,
ATF2, ZNF773, ANKIB1, ZNF28, PGBD2, ZMYM6, ZNF737, ALG11, C19orf12, ZNF761, EFCAB6, B3GALNT2, CPLANE1, SCART1, NAA30, ZNF583, ACAP2, TOGARAM1, RNF180, CLN5, ZNF284, SNX13, MIB1, VPS50, BAZ2B,
FRS2, TBC1D32, USP34, ZBTB37, RABGAP1L, FMO5, ZNF527, ZNF780B, TRAPPC8, MED13, TBC1D12, RAB11FIP1P1, ZNF417, TRPM7, ZNF623, ZNF181, USP45, DOP1A, ZNF624, SLC30A4, ZNF197, PIKFYVE, ZNF333, PTPN4, RALGAPA1,
RB1CC1, ZNF81, DCAF17, SYDE2, KIDINS220, ZFYVE16, ATM, MACF1, CSPP1, TMEM106B, TNKS2, NCKAP1, DNAJC10, MPDZ, SETX, FAM13B, TBCEL, DMXL1, SERAC1, ZNF652, N4BP2L2, JMY, UBN2, LRRC37A16P, ZNF136,
MATCAP2, VPS54, BRWD1, ZNF660, ITSN2, CLASP2, ZNF37A, ZSCAN31, CCSER2, PRSS23, ZNF75A, OSBPL8, ZBTB10, ATP6V0A2, ZFP82, PFKFB2, DNAJB14, RAB33B, RANBP2, ZNF221, SEPSECS, ARHGEF12, BLTP1, ZZZ3, SEL1L,
ZNF571, GK5, CMTR2, ALS2, UVRAG, CYP46A1, CLIP4, INPP4A, WASHC4, CAPN7, ZNF814, ZNF548, HECTD1, ZYG11B, INTU, DNAH10, TEX35, HMCN1, SLC38A6, ARHGAP12, ANKRD44, PALS2, TTC34, IARS1, ZMYM5,
GAN, EPC1, ARFGEF2, RP11-113D6.10, ZNF615, NRDE2, ZNF717, APPBP2, ZFP14, LRIG2, DENND2C, WDR7, PIK3C2A, KRABD5, DST, PCDHB11, SENP6, ZDHHC15, RP11-484L7.1, ZNF836, SPAST, PURA, NUFIP2, ATOSA, LNX2,
NFATC3, SIAH1, HIPK3, TPK1, RP11-484L7.2, ERCC4, ZNF468, JMJD1C, AP4E1, FAM227A, ZRANB1, PLEKHM3, GOLM2, ZNF329, DDR2, CTD-2554C21.2, USP9X, ATG2B, GXYLT2, BNIP2, ZNF491, ZNF268, ZNF621, TTN, SLC30A7,
MFN1, DDHD1, GPATCH2L, ZNF91, ZNF322, DAAM1, ZNF846, WDR11, ZNF224, MACROD2, NF1, USP38, HERC1, RNF217, CDK13, ZNF616, DYM, DDI2, SOCS7, ZNF471, ZNF808, PPM1H, RESF1, IDE, ZNF573,
MSANTD4, ZNF439, SPG11, PLG, LPAL2, ZNF765, HACE1, TECRL, CHD9, SNX14, GTF2IP7, FEM1B, ZC3H11A, VPS41, ZNF493, ZNF546, DRC3, SCAF11, PCNX2, LNPEP, FBXL4, ULK2, ZNF252P, PHF20L1, TIGD1,
PTPRK, ZNF20, ZNF345, INO80D, RP11-64D22.1, RPS4XP5, VPS13C, RP11-646I6.3, THUMPD1, PARGP1, WDFY3, OTULIN, HYCC2, ZMYM2, ZBED6, VPS13A, CSDE1, ZNF426, GOLGA2P11, PLEKHA3, ZC3H14, TTBK2, CIPC, PEX1, ZNF235,
RASGEF1B, RIMOC1, DNAJC13, TAOK1, E2F5, BRD10, PDZD8, EFCAB13, PLEKHA8, TEP1, GNAQ, EFR3A, ICA1L, IRGQ, TRAPPC3L, SLC24A2, ANKRD26, GPR83, ZNF440, AGO3, MDN1, CD160, ADGB, CRK, DENND1B
